Ibrutinib
Homo sapiens, DSigDB

Evidence: approved drug, PubChem bioassay activity

Targets (4):
- SMAD3 (SMAD family member 3): Potency 11.2202 uM
- YES1 (YES proto-oncogene 1, Src family tyrosine kinase): Potency 5e-05 uM; Potency 0.0025 uM
- TDP1 (tyrosyl-DNA phosphodiesterase 1): Potency 3.9811 uM; Potency 8.9125 uM
- BTK (Bruton tyrosine kinase): IC50 0.0005 uM
